Mouse 110 Pvalb
Mus musculus, Enrichr library Allen Brain Atlas 10x scRNA 2021

Set type: marker genes of a cell type
Resource: https://portal.brain-map.org/

Up-regulated or higher (631):
2300009A05Rik 2310061I04Rik 5730409E04Rik A530017D24Rik A730060N03Rik A930029G22Rik Aamp Aars1 Abca5 Abcb7 Abcb9 Abcg4 Acbd5 Acox3 Acsl3 Acsl6 Acss2 Adarb1 Adck1 Adgra3 Adss1 Afap1 Afg1l Agpat3 Ahr
AI314180 AI854703 Ak1 Akap10 Akt1 Aldh5a1 Amfr Amigo1 Amy1 Ank1 Ankrd13a Ankrd24 Ankrd29 Ankrd34b Ankrd40 Ankrd55 Anks1 Ap1b1 Ap3s2 Arfgef2 Arhgap18 Arhgef11 Arhgef3 Arl2 Armcx3
Arrb1 Asb13 Atg4d Atosb Atp13a2 Atp13a3 Atp5f1c Atpaf1 Atxn7l1 Atxn7l3 AU040320 Auh AY036118 Azi2 Azin2 Bace1 BC052040 Bcat1 Bckdhb Bltp2 Bola2 Bola3 Borcs6 Brox Brsk1
Btbd3 Cables2 Cacng7 Cand1 Capn2 Capza1 Cbx7 Ccdc136 Ccdc184 Ccdc186 Ccdc50 Ccdc92 Ccdc97 Cd164 Cdc5l Cdk16 Cemip Cep120 Cep43 Cerk Cgrrf1 Chchd7 Chd2 Chpf Chpt1
Ciapin1 Cisd2 Clec16a Clec2l Clip4 Cluh Cmc2 Cnih1 Cnih4 Cnnm2 Cntnap1 Cog6 Coprs Cops3 Coq9 Coro1c Coro6 Cox10 Crebl2 Crebzf Crkl CYHR1 Cyth1 Daam1 Dbt
Dcaf8 Dcbld2 Dclk2 Dcp2 Dcun1d2 Ddhd1 Ddx19b Ddx25 Dennd1b Dennd5a Depdc5 Dexi Dffa Dgkq Dip2a Dipk1b Dipk2a Diras1 Dlst Dmac2 Dnajc11 Dnajc15 Dnajc18 Dnajc27 Dnajc8
Dock7 Dph5 Drc8 Dvl3 E2f6 Eef1e1 Eif2ak4 Eif3j1 Eml2 Eml4 Endod1 Entpd7 Eny2 Epb41 Eprs1 Erbin Ermp1 Esrra Esrrg Etfa Extl2 Fam13c Fam199x Fam20b Far2
Fbxo22 Fbxo3 Fbxo33 Fgf9 Fhip2a Fitm2 Fkbp3 Fkbp4 Fkrp Flvcr1 Fmc1 Fmn1 Fnbp1 Fndc10 Fnta Fuca2 Fundc1 Fundc2 Gabrd Gan Gars1 Gatad1 Gcc2 Gcsh Gemin7
Gfpt1 Gga1 Ggt7 Git2 Glb1 Glud1 Gm10501 Gm13629 Gm13889 Gm14296 Gm14827 Gm17276 Gm26691 Gm26782 GM28285 Gm40841 GM45881 Gm9962 Gmds Gnl1 Golga2 Golga4 Golph3 Gpr176 Gpr83
Gprasp3 Gprc5b Grip2 Grk3 Grsf1 Gsdme Gys1 Haghl Hapln4 Hcn2 Hdlbp Hectd1 Herpud1 Hgsnat Hibadh Hif1an Hmbox1 Hpf1 Hrh3 Hs3st1 Hsd17b12 Hspd1 Hunk Iars1 Idh3b
Idnk Iffo1 Ifitm10 Iglon5 Il6st Immp2l Inpp5j Insig2 Ints6l Ipo7 Itsn1 Kansl1l Kansl3 Katnal1 Kazn Kcmf1 Kcna1 Kcnab3 Kcnc1 Kcnc3 Kcnk1 Kcnk3 Kcns3 Kctd17 Kdg4
Kif16b Klf3 Klhl18 Klhl20 Klhl42 Krt222 Lamtor4 Lancl1 Laptm4b Lbh Ldhb Dld Lekr1 Lgi2 Lgi3 Limk1 Lnx1 Lpin1 Lrch1 Lrpprc Lrrc38 Lrrc4 Lrrc49 Lrrtm2 Fez1
Man1c1 Man2a2 Manba Manea Maneal Manf Map3k13 Map3k4 Mbd3 Mblac2 Mdh2 Metap2 Mettl8 Mfn1 Mfsd11 Mfsd12 Miga1 Miga2 Mims1 Mipol1 Mirg Mitf Mix23 Mob2 Mosmo
Mroh1 Mrpl12 Mrpl15 Mrpl34 Mrpl42 Mrps11 Mrps18a Mrs2 Msantd2 Msantd4 mt-Atp6 mt-Atp8 mt-Co1 mt-Co2 mt-Cytb mt-Nd1 mt-Nd2 mt-Nd4 mt-Nd6 Mtfp1 Mtfr1l Mtres1 Mtss2 Mtx2 Mtx3
Mvb12a Myo3a Mypop Naa15 Nacc2 Nap1l2 Nap1l4 Nbr1 Ncoa3 Ndufa1 Ndufa11 Ndufa12 Ndufa3 Ndufaf2 Ndufaf4 Ndufb11 Ndufb8 Ndufc2 Ndufs1 Ndufs2 Ndufv1 Ndufv2 Nefh Neu1 Nfkb1
Nfyc Nicn1 Nipal2 Nr1d2 Nr6a1 Nrbp1 Nt5m Nxpe3 Nyap1 Ogdhl Oprd1 Osbpl2 Osbpl9 Pacsin2 Paics Panx2 Paqr4 Pard6a Pbx2 Pcca Pcyt1a Pdhb Pdss1 Pex13 Pex14
Pex5 Pfkm Pgap4 Phb1 Phlda1 Pi4k2a Pigq Pink1 Plcg1 Plekhm2 Plekhm3 Pnpo Poldip2 Polr2c Polr3c Pou6f1 Ppard Ppargc1b Ppib Ppif Ppip5k2 Ppp1cc Ppp1r14b Ppp1r16b Ppp2r3a
Ppp3cc Ppp4r1 Ppp6r2 Pptc7 Prdm11 Prkx Prmt3 Prpsap1 Prss23 Ptpn11 Pxk Pygb Pygo1 Pyurf Rab11fip5 Rab18 Rab30 Rab3gap2 Rabac1 Ralgapb Rasl10b Rbm20 Rdh13 Retreg1 Rhobtb2
Rhoq Rims4 Rmnd1 Rmnd5a Rn18s-rs5 Rnd2 Rnf144b Ro60 Rps6kb1 Rptor Rsrc1 Rtn2 Runx2 Sacm1l Samm50 Sbk1 Scarb2 Sclt1 Scrt1 Sdhc Sdhd Sec24a Sec24c Sec31a Selenon
Sema4g Sfxn5 Sgpp1 Shfl Shroom2 Shtn1 Sipa1l2 Sirt3 Slbp Rfc1 Slc25a25 Slc25a28 Slc25a36 Slc25a5 Slc35b4 Slc35f3 Slc38a2 Slc38a9 Slc39a13 Slc39a14 Slc3a2 Slc45a1 Slc45a4 Slc4a3 Slc4a8
Slc6a8 Slc7a1 Slc9a8 Slc9d1 Slmap Smad1 Smarca4 Smc6 Smim19 Smim45 Snrk Snx19 Snx25 Socs5 Spats2 Spring1 Sptb Sptlc2 Srxn1 Ssh1 St3gal3 St8sia1 Stac2 Stambpl1 Stard9
Stip1 Stk38 Stk39 Sucla2 Suds3 Supt3 Svip Syt3 Tbc1d13 Tbc1d30 Tbc1d9 Tbc1d9b Tcp11l1 Tdrd3 Tesk1 Tfg Tfrc Tigar Timm17a Timm8a1 Tlcd3b Tln1 Tm6sf1 Tmem126b Tmem127
Tmem135 Tmem151b Tmem229b Tmem230 Tmem240 Tmem25 Tmem260 Tmem33 Tmem41a Tmem50b Tmem63b Tmem65 Tnrc6a Tomm40 Tpp1 Trak1 Tram1 Trim17 Trip11 Trnp1 Trp53inp2 Trpm2 Trub1 Tsc22d3 Tspan9
Tstd3 Ttbk1 Ttc17 Ttc39b Ttc9 Ttll5 Tubgcp5 Txndc12 Uba3 Ube2j1 Ube2z Ube3b Ublcp1 Ubr2 Ubxn2a Uchl5 Ugcg Uggt1 Uqcc1 Uqcc5 Uqcrc2 Uqcrfs1 Usf2 Uso1 Usp13
Usp25 Usp36 Usp8 Vamp1 Vapb Vdac3 Vegfb Vps13d Vps26c Vwa8 Wbp1l Wdr37 Wee1 Wwp1 Xiap Xxylt1 Ypel4 Ypel5 Zbtb4 Zbtb47 Zfp260 Zfp318 Zfp346 Zfp385a Zfp398
Zfp641 Zfp664 Zfp704 Zfp91 Zranb1 Zzef1

Down-regulated or lower (33):
A230006K03Rik Asic2 B230209E15Rik Cacna2d3 Caln1 Celf5 Chl1 Cnih2 Cplx2 Csmd3 Ctxn1 Dscam Enc1 Gabra2 Gas7 Glp2r GM26848 Gpm6b Kcnd2 Lgi1 Marchf1 Marcks Nell2 Pcsk2 Rbfox3
Rpl41 Scn2a Smim48 Snca Sv2b Syt16 Tmeff2 Tmsb10
